Organism: Homo sapiens
Source: Gene Ontology annotations
Aspect: biological process
Evidence codes: IDA direct assay

Genes annotated directly (1):
- ALDH3A2 (aldehyde dehydrogenase 3 family member A2): involved in, IDA (has input farnesal) PMID:18035827

Further genes annotated to more specific terms (2):
- AKR1B10 (aldo-keto reductase family 1 member B10)
- AKR1C3 (aldo-keto reductase family 1 member C3)

GO term: sesquiterpenoid metabolic process
The chemical reactions and pathways involving sesquiterpenoid compounds, terpenoids with three isoprene units.
Identifier: GO:0006714
Synonyms: sesquiterpenoid metabolism
Parent terms: is a terpenoid metabolic process
Child terms with annotated genes: sesquiterpenoid catabolic process (2); farnesol metabolic process (2)
